Factor: SS18 (SS18 subunit of BAF chromatin remodeling complex) (part 6 of 7)
Species: Homo sapiens
Database: GTRD 20.06
Method: at least one ChIP-seq meta-cluster of the factor in the promoter, -1000 to +100 bp from the transcription start site

Bound genes, continued:
PARP12, PARP14, PARP15, PARP16, PARP2, PARP3, PARP4, PARP6, PARP8, PARPBP, PART1, PARVA, PARVG, PATJ, PATL1, PATL1-DT, PATL2, PATZ1, PAWR, PAWRP1, PAX1, PAX2, PAX3, PAX5, PAX6,
PAX7, PAX8-AS1, PAX9, PAXBP1, PAXBP1-AS1, PAXIP1, PAXIP1-DT, PBDC1, PBK, PBLD, PBRM1, PBX1, PBX1-AS1, PBX2, PBX3, PBX4, PC, PCAT19, PCAT7, PCBD1, PCBD2, PCBP1, PCBP1-AS1, PCBP2, PCBP2P4,
PCBP3, PCBP4, PCCA, PCCB, PCDH1, PCDH18, PCDH19, PCDH7, PCDH8, PCDH9, PCDHA13, PCDHA4, PCDHAC1, PCDHAC2, PCDHB14, PCDHB2, PCDHGA10, PCDHGB3, PCDHGB7, PCDHGC3, PCED1A, PCED1B-AS1, PCF11, PCGF1, PCGF2,
PCGF3, PCGF3-AS1, PCGF5, PCID2, PCIF1, PCK2, PCLAF, PCM1, PCMT1, PCMTD1, PCMTD2, PCNA, PCNAP4, PCNP, PCNT, PCNX1, PCNX2, PCNX3, PCNX4, PCNX4-DT, PCOLCE, PCOLCE-AS1, PCOLCE2, PCP4, PCSK1,
PCSK1N, PCSK2, PCSK4, PCSK5, PCSK6, PCSK7, PCTP, PCYOX1, PCYT1A, PCYT2, PDAP1, PDCD1, PDCD11, PDCD1LG2, PDCD2, PDCD4, PDCD6, PDCD6IP, PDCD6IPP2, PDCD7, PDCL, PDCL3, PDE11A, PDE1A, PDE2A,
PDE2A-AS1, PDE3B, PDE4A, PDE4B, PDE4C, PDE4D, PDE4DIP, PDE4DIPP6, PDE5A, PDE6D, PDE7A, PDE7B, PDE7B-AS1, PDE8A, PDE8B, PDE9A, PDF, PDGFA, PDGFA-DT, PDGFB, PDGFC, PDGFRA, PDGFRB, PDHA1, PDHA1P1,
PDHA2, PDHB, PDHX, PDIA3, PDIA5, PDIA6, PDIK1L, PDK1, PDK2, PDK3, PDK4, PDLIM1, PDLIM2, PDLIM3, PDLIM4, PDLIM5, PDLIM7, PDP1, PDP2, PDPK1, PDPN, PDPR, PDPR2P, PDRG1, PDS5A,
PDS5B, PDSS1, PDSS2, PDX1, PDXDC1, PDXDC2P, PDXDC2P-NPIPB14P, PDXK, PDXP, PDXP-DT, PDYN-AS1, PDZD11, PDZD2, PDZD4, PDZD7, PDZD8, PDZD9, PDZK1, PDZK1IP1, PDZPH1P, PDZRN3, PDZRN3-AS1, PEA15, PEAK1, PEAK3,
PEBP4, PECR, PEDS1, PEDS1-UBE2V1, PEF1, PEG10, PEG13, PELI1, PELI2, PELI3, PELO-AS1, PELP1, PELP1-DT, PEMT, PEPD, PER1, PER2, PER3, PERM1, PERP, PES1, PET100, PET117, PEX1, PEX10,
PEX11A, PEX11B, PEX11G, PEX12, PEX13, PEX14, PEX16, PEX19, PEX2, PEX26, PEX3, PEX39, PEX5, PEX6, PFAS, PFDN1, PFDN2, PFDN4, PFDN5, PFDN6, PFKFB2, PFKFB3, PFKFB3-AS1, PFKFB4, PFKL,
PFKM, PFKP, PFN1, PFN2, PFN3, PGAM1, PGAM5, PGAP1, PGAP2, PGAP3, PGAP4, PGAP6, PGBD1, PGBD2, PGBD4, PGBD5, PGCKA1, PGF, PGGHG, PGGT1B, PGK1, PGLS-DT, PGM1, PGM2, PGM2L1,
PGM5, PGM5P2, PGP, PGPEP1, PGRMC1, PGRMC2, PGS1, PHACTR1, PHACTR2, PHACTR3, PHACTR4, PHAF1, PHAX, PHB2, PHC1, PHC2, PHETA1, PHEX, PHF1, PHF10, PHF11, PHF12, PHF13, PHF19, PHF20,
PHF20L1, PHF21A, PHF21B, PHF23, PHF5A, PHF6, PHF7, PHF8, PHGDH, PHIP, PHKA2, PHKB, PHKG1, PHKG2, PHLDA1, PHLDA2, PHLDA3, PHLDB1, PHLDB2, PHLPP1, PHLPP2, PHOSPHO1, PHOSPHO2, PHOX2B, PHOX2B-AS1,
PHPT1, PHRF1, PHTF1, PHYH, PHYHD1, PHYHIP, PHYKPL, PI3, PI4K2B, PI4KA, PI4KAP2, PI4KB, PIANP, PIAS2, PIAS3, PIAS4, PIBF1, PICALM, PICART1, PICK1, PIDD1, PIERCE1, PIERCE2, PIEZO1, PIEZO1-AS1,
PIEZO2, PIF1, PIGB, PIGBOS1, PIGC, PIGG, PIGH, PIGK, PIGL, PIGM, PIGO, PIGO-AS1, PIGP, PIGQ, PIGS, PIGT, PIGU, PIGV, PIGW, PIGZ, PIH1D1, PIH1D2, PIK3AP1, PIK3C2A, PIK3C2B,
PIK3C3, PIK3CA, PIK3CA-DT, PIK3CB, PIK3CD, PIK3CD-AS2, PIK3IP1, PIK3R1, PIK3R2, PIK3R3, PIK3R4, PIK3R5, PIKFYVE, PILRA, PIM1, PIM2, PIM3, PIN1, PIN1-DT, PINK1, PINX1, PIP4K2A, PIP4K2B, PIP4K2C, PIP4P2,
PIP5K1A, PIP5K1B, PIP5K1C, PIP5KL1, PIPOX, PIR, PIRAT1, PISD, PITPNA-AS1, PITPNB, PITPNC1, PITPNM1, PITPNM2, PITPNM3, PITRM1, PITX1, PITX1-AS1, PITX2, PITX3, PIWIL1, PIWIL2, PIWIL4, PJA1, PJA2, PJVK,
PKD1, PKD1L1, PKD1L2, PKD1P3, PKD1P4, PKD1P5, PKD1P6, PKD2, PKD2L2, PKDCC, PKHD1L1, PKIA, PKIB, PKIG, PKM, PKMP3, PKMYT1, PKN1, PKN2, PKN3, PKNOX1, PKNOX2, PKNOX2-DT, PKP2, PKP3,
PKP4, PKP4-AS1, PLA2G15, PLA2G4C, PLA2G4D, PLA2G4E-AS1, PLA2G6, PLA2R1, PLAA, PLAAT1, PLAAT3, PLAC8, PLAC9, PLAC9P1, PLAG1, PLAGL1, PLAGL2, PLAT, PLAU, PLAUR, PLB1, PLBD2, PLCB2, PLCB3, PLCB4,
PLCD1, PLCD3, PLCD4, PLCE1, PLCE1-AS2, PLCG1, PLCG1-AS1, PLCH1, PLCH2, PLCL1, PLCL2, PLCXD1, PLCXD2, PLCZ1, PLD1, PLD2, PLD3, PLD6, PLEC, PLEK2, PLEKHA1, PLEKHA2, PLEKHA3, PLEKHA4, PLEKHA5,
PLEKHA6, PLEKHA7, PLEKHA8, PLEKHA8P1, PLEKHB1, PLEKHB2, PLEKHF1, PLEKHF2, PLEKHG1, PLEKHG2, PLEKHG3, PLEKHG4, PLEKHG4B, PLEKHG5, PLEKHG6, PLEKHG7, PLEKHH1, PLEKHH2, PLEKHH3, PLEKHJ1, PLEKHM1, PLEKHM1P1, PLEKHM2, PLEKHM3, PLEKHN1,
PLEKHO1, PLEKHO2, PLG, PLGRKT, PLIN1, PLIN2, PLIN3, PLK1, PLK2, PLK3, PLK4, PLLP, PLOD1, PLOD2, PLOD3, PLP1, PLP2, PLPBP, PLPP1, PLPP2, PLPP3, PLPP4, PLPP5, PLPP6, PLPPR2,
PLPPR3, PLRG1, PLS1, PLS3, PLSCR1, PLSCR3, PLSCR4, PLTP, PLXDC1, PLXDC2, PLXNA2, PLXNA3, PLXNA4, PLXNB1, PLXNB2, PLXNB3, PLXNC1, PLXND1, PM20D2, PMAIP1, PMCH, PMEL, PMEPA1, PMFBP1, PML,
PMP22, PMPCA, PMPCB, PMS1, PMS2, PMS2P3, PMS2P4, PNCK, PNISR, PNKD, PNKP, PNLIP, PNMA1, PNMA2, PNMA8A, PNMT, PNN, PNO1, PNP, PNPLA1, PNPLA2, PNPLA3, PNPLA4, PNPLA6, PNPLA7,
PNPLA8, PNPO, PNPT1, PNRC1, PNRC1-DT, PNRC2, POC1A, POC5, PODNL1, PODXL, PODXL2, POFUT1, POFUT2, POFUT3, POFUT4, POGK, POGLUT1, POGLUT3, POGZ, POLA1, POLA2, POLB, POLD1, POLD2, POLD3,
POLD4, POLDIP2, POLDIP3, POLE, POLE2, POLE3, POLE4, POLE4P1, POLG, POLG-DT, POLG2, POLH, POLI, POLK, POLM, POLN, POLQ, POLR1A, POLR1B, POLR1C, POLR1E, POLR1F, POLR1G, POLR1H, POLR1HASP,
POLR2B, POLR2C, POLR2D, POLR2E, POLR2F-AS1, POLR2G, POLR2H, POLR2J, POLR2J2, POLR2J2-UPK3BL1, POLR2J3-UPK3BL2, POLR2J4, POLR2K, POLR2L, POLR2M, POLR3A, POLR3B, POLR3C, POLR3D, POLR3E, POLR3F, POLR3G, POLR3GL, POLR3K, POM121,
POM121C, POM121L2, POMGNT1, POMGNT2, POMK, POMP, POMT1, POMT2, POMZP3, PON1, PON2, POP1, POP4, POP5, POP7, POPDC1, POPDC1-AS1, POPDC3, POR, POT1, POU2F1, POU2F2, POU2F3, POU3F1, POU3F3,
POU4F1, POU4F2, POU6F1, PPA1, PPA2, PPAN, PPAN-P2RY11, PPARA, PPARD, PPARG, PPARGC1A, PPARGC1B, PPAT, PPCDC, PPDPF, PPEF1, PPFIA1, PPFIA3, PPFIA4, PPFIBP1, PPFIBP2, PPHLN1, PPIA, PPIAP68, PPIAP76,
PPIAP84, PPIB, PPIC, PPID, PPIE, PPIEL, PPIF, PPIG, PPIH, PPIL1, PPIL2, PPIL3, PPIL4, PPIP5K2, PPL, PPM1A, PPM1B, PPM1E, PPM1F, PPM1G, PPM1H, PPM1J, PPM1K, PPM1K-DT, PPM1L,
PPM1M, PPM1N, PPME1, PPOX, PPP1CA, PPP1CB, PPP1CC, PPP1R10, PPP1R11, PPP1R12A, PPP1R12A-AS1, PPP1R12B, PPP1R12C, PPP1R13B, PPP1R13B-DT, PPP1R13L, PPP1R14A, PPP1R14B, PPP1R14B-AS1, PPP1R14C, PPP1R15A, PPP1R15B, PPP1R16A, PPP1R16B, PPP1R18,
PPP1R1A, PPP1R1B, PPP1R21, PPP1R26, PPP1R35, PPP1R37, PPP1R3B, PPP1R3C, PPP1R3D, PPP1R3E, PPP1R3G, PPP1R42, PPP1R8, PPP1R9A, PPP1R9B, PPP2CA, PPP2CB, PPP2R1A, PPP2R1B, PPP2R2A, PPP2R2B, PPP2R2C, PPP2R2D, PPP2R3A, PPP2R3B,
PPP2R3C, PPP2R5A, PPP2R5B, PPP2R5C, PPP2R5D, PPP3CA, PPP3CA-DT, PPP3CB, PPP3CB-AS1, PPP3CC, PPP3R1, PPP4C, PPP4R1, PPP4R2, PPP4R3A, PPP4R3B, PPP4R3B-DT, PPP4R4, PPP5D1P, PPP6C, PPP6R1, PPP6R2, PPP6R3, PPRC1, PPT1,
PPT2, PPT2-EGFL8, PPWD1, PRAF2, PRAME, PRAME-AS, PRANCR, PRC1, PRCC, PRCD, PRCP, PRDM1, PRDM10, PRDM10-DT, PRDM11, PRDM12, PRDM13, PRDM15, PRDM16, PRDM16-DT, PRDM2, PRDM4, PRDM6, PRDM6-AS1, PRDM7,
PRDM8, PRDX1, PRDX2, PRDX4, PRDX5, PRDX6, PRECSIT, PRELID1, PRELID1P7, PRELID2, PRELID3A, PRELID3B, PREP, PREX1, PRF1, PRICKLE1, PRICKLE2, PRICKLE2-AS3, PRICKLE3, PRICKLE4, PRIM1, PRIM2, PRIMA1, PRIMPOL, PRKAA1,
PRKAA2, PRKAB1, PRKAB1-AS1, PRKAB2, PRKACA, PRKACB, PRKAG1, PRKAG2, PRKAG3, PRKAR1A, PRKAR1B, PRKAR1B-AS1, PRKAR1B-AS2, PRKAR2A, PRKAR2A-AS1, PRKAR2B, PRKCA, PRKCD, PRKCE, PRKCG, PRKCH, PRKCI, PRKCQ, PRKCQ-AS1, PRKCSH,
PRKCZ, PRKCZ-DT, PRKD1, PRKD2, PRKD3, PRKD3-DT, PRKDC, PRKG1, PRKG1-AS1, PRKG2-AS1, PRKN, PRKRA, PRKRIP1, PRKX, PRLR, PRMT1, PRMT2, PRMT2IP, PRMT3, PRMT5, PRMT5-DT, PRMT8, PRMT9, PRND, PRNP,
PRO1804, PROB1, PROCA1, PRODHLP, PROK2, PROKR1, PROKR2, PRORP, PRORSD1P, PROS1, PROSER1, PROSER2, PROSER3, PROX1, PROX1-AS1, PRP4K, PRPF18, PRPF19, PRPF31, PRPF38A, PRPF4, PRPF40A, PRPF40B, PRPF6, PRPF8,
PRPH, PRPS1, PRPS2, PRPSAP1, PRPSAP2, PRR11, PRR12, PRR13, PRR14, PRR14L, PRR15, PRR16, PRR3, PRR35, PRR5, PRR5L, PRR7, PRRC1, PRRC2A, PRRC2B, PRRC2C, PRRG1, PRRG2, PRRG3, PRRG4,
PRRT1, PRRT2, PRRT3, PRRT3-AS1, PRRT4, PRRX1, PRRX2, PRSS12, PRSS16, PRSS23, PRSS27, PRSS36, PRSS48, PRSS51, PRSS56, PRTFDC1, PRTG, PRTN3, PRUNE1, PRUNE2, PRXL2A, PRXL2B, PRXL2C, PSAP, PSAPL1,
PSAT1, PSCA, PSD, PSD2, PSD2-AS1, PSD3, PSD3-AS1, PSEN1, PSEN2, PSENEN, PSG6, PSG8-AS1, PSIP1, PSKH1, PSMA1, PSMA2, PSMA2P3, PSMA3, PSMA3-AS1, PSMA4, PSMA5, PSMA6, PSMA7, PSMB1, PSMB10,
PSMB3, PSMB4, PSMB5, PSMB6, PSMB7, PSMB9, PSMC1, PSMC2, PSMC3, PSMC3IP, PSMC4, PSMC5, PSMC6, PSMD1, PSMD10, PSMD11, PSMD12, PSMD13, PSMD14, PSMD14-DT, PSMD2, PSMD3, PSMD4, PSMD5, PSMD6,
PSMD7, PSMD7-DT, PSMD8, PSMD9, PSME2, PSME2P3, PSME3, PSME3IP1, PSME4, PSMF1, PSMG1, PSMG2, PSMG3, PSMG3-AS1, PSMG4, PSORS1C1, PSPC1, PSPH, PSRC1, PSTK, PSTPIP1, PSTPIP2, PTAR1, PTBP1, PTBP2,
PTBP3, PTCD1, PTCH1, PTCHD1, PTCSC2, PTDSS1, PTDSS2, PTEN, PTENP1, PTENP1-AS, PTER, PTF1A, PTGDS, PTGER1, PTGER2, PTGER3, PTGES2, PTGES2-DT, PTGES3, PTGES3L, PTGES3L-AARSD1, PTGFR, PTGFRN, PTGIR, PTGR3,
PTGS2, PTH2, PTHLH, PTK2, PTK2B, PTK6, PTK7, PTMA, PTMS, PTOV1, PTOV1-AS1, PTP4A1, PTP4A2, PTP4A3, PTPA, PTPDC1, PTPMT1, PTPN1, PTPN11, PTPN12, PTPN13, PTPN14, PTPN18, PTPN2, PTPN21,
PTPN22, PTPN23, PTPN23-DT, PTPN4, PTPN5, PTPN9, PTPRA, PTPRB, PTPRC-AS1, PTPRD, PTPRD-AS1, PTPRD-DT, PTPRE, PTPRF, PTPRG, PTPRG-AS1, PTPRH, PTPRJ, PTPRK, PTPRM, PTPRN, PTPRN2, PTPRO, PTPRR, PTPRS,
PTPRU, PTRH2, PTRHD1, PTS, PTTG1, PTTG1IP, PTX3, PUDP, PUF60, PUM1, PUM2, PUM3, PURA, PURB, PURG, PUS1, PUS10, PUS3, PUS7L, PUSL1, PVALB, PVALEF, PVT1, PWP1, PWWP2B,
PWWP3A, PXDC1, PXDN, PXK, PXMP2, PXMP4, PXN, PXN-AS1, PXT1, PXYLP1, PYCARD, PYCR1, PYCR2, PYCR3, PYGB, PYGL, PYGO2, PYM1, PYROXD1, PYROXD2, PYURF, PYY, QARS1, QDPR, QKI,
QPCT, QPRT, QRICH1, QRSL1, QSER1, QSOX1, QSOX2, QTGAL, QTMAN, QTRT1, QTRT2, R3HCC1, R3HCC1L, R3HDM2, R3HDM2-DT, R3HDM4, RAB11A, RAB11B, RAB11B-AS1, RAB11FIP1, RAB11FIP2, RAB11FIP3, RAB11FIP4, RAB11FIP5, RAB12,
RAB13, RAB14, RAB15, RAB17-DT, RAB18, RAB1A, RAB21, RAB22A, RAB23, RAB24, RAB26, RAB27A, RAB29, RAB2A, RAB2B, RAB30, RAB30-DT, RAB31, RAB32, RAB34, RAB35, RAB35-AS1, RAB36, RAB37, RAB39A,
RAB39B, RAB3D, RAB3GAP2, RAB3IL1, RAB3IP, RAB3IP-DT, RAB40A, RAB40C, RAB43, RAB4A, RAB4A-AS1, RAB4B, RAB5A, RAB5B, RAB5C, RAB5IF, RAB6A, RAB6B, RAB6C-AS1, RAB6D, RAB7A, RAB7B, RAB8A, RAB8B, RAB9A,
RABAC1, RABEP1, RABEP2, RABEPK, RABGAP1, RABGAP1L, RABGAP1L-DT, RABGEF1, RABGEF1P1, RABGGTA, RABGGTB, RABIF, RABL2A, RABL2B, RABL3, RABL6, RAC1, RAC3, RACGAP1, RACK1, RACK1P2, RAD1, RAD17, RAD18, RAD21,
RAD21-AS1, RAD23A, RAD23B, RAD50, RAD51-AS1, RAD51AP1, RAD51B, RAD51C, RAD51D, RAD52, RAD54B, RAD54L, RAD9A, RAD9B, RADIL, RAE1, RAET1E, RAET1E-AS1, RAET1G, RAET1K, RAET1L, RAF1, RAG1, RAI1, RAI1-AS1,
RAI14, RALA, RALB, RALBP1, RALGAPA1, RALGAPA2, RALGAPB, RALGDS, RALGPS1, RALY, RAMAC, RAMP1, RAN, RANBP1, RANBP10, RANBP2, RANBP3, RANBP6, RANBP9, RANGAP1, RANGRF, RANP9, RAP1A, RAP1B, RAP1GAP,
RAP1GAP2, RAP1GAP2-AS1, RAP1GDS1, RAP2A, RAP2B, RAP2C, RAP2C-AS1, RAP2CP1, RAPGEF1, RAPGEF2, RAPGEF3, RAPGEF4, RAPGEF5, RAPGEF6, RAPGEFL1, RAPH1, RARA, RARA-AS1, RARB, RARG, RARRES1, RARRES2P6, RARS1, RASA2, RASA3,
RASA4, RASA4B, RASAL2, RASAL2-AS1, RASD1, RASD2, RASEF, RASGEF1A, RASGEF1B, RASGEF1C, RASGRF1, RASGRP1, RASGRP2, RASGRP3, RASGRP4, RASIP1, RASL11A, RASL11B, RASSF1, RASSF1-AS1, RASSF2, RASSF3, RASSF3-AS1, RASSF4, RASSF5,
RASSF7, RASSF8, RASSF8-AS1, RASSF9, RAVER1, RAVER2, RB1, RB1-DT, RB1CC1, RBAK, RBAK-RBAKDN, RBBP4, RBBP5, RBBP6, RBBP7, RBBP8, RBBP8-AS1, RBBP8P2, RBBP9, RBCK1, RBFA, RBFOX2, RBFOX3, RBIS, RBKS,
RBL1, RBL2, RBM10, RBM11P1, RBM12, RBM12B, RBM12B-AS1, RBM12B-DT, RBM14, RBM14-RBM4, RBM15, RBM15B, RBM17, RBM18, RBM19, RBM20, RBM22, RBM23, RBM24, RBM25, RBM26, RBM26-AS1, RBM27, RBM27-POU4F3, RBM28,
RBM3, RBM34, RBM38, RBM39, RBM4, RBM42, RBM43, RBM45, RBM47, RBM48, RBM4B, RBM6, RBM7, RBM8A, RBMS1, RBMS3, RBMS3-AS2, RBMS3-AS3, RBMX2, RBMXL1, RBP1, RBP2, RBP4, RBPJ, RBPJL,
RBPMS, RBPMS2, RBSN, RBX1, RC3H1, RC3H1-DT, RC3H2, RCAN1, RCAN2, RCAN2-DT, RCAN3, RCBTB1, RCBTB2, RCC1, RCC1L, RCC2, RCC2-AS1, RCCD1, RCE1, RCHY1, RCL1, RCN1, RCN2, RCN3, RCOR1,
RCOR2, RCOR3, RD3, RDH10, RDH10-AS1, RDH11, RDH12, RDH13, RDH14, RDH5, RDM1, RDUR, RDX, RECK, RECQL4, RECQL5, REEP1, REEP2, REEP3, REEP4, REEP5, REEP6, REG1A, REG4, REL,
REL-DT, RELA, RELB, RELCH, RELL1, RELL2, RELN, RELT, REP15, REPIN1, REPS1, REPS2, RER1, RERE, RERG, RERG-AS1, RERGL, RESF1, RESP18, REST, RETREG1, RETREG2, RETREG3, RETSAT, REV1,
REV3L, REX1BD, REXO1, REXO2, REXO4, REXO5, RF02164, RFC1, RFC2, RFC3, RFC4, RFC5, RFESD, RFFL, RFK, RFNG, RFPL2, RFT1, RFTN1, RFTN2, RFX1, RFX2, RFX2-AS1, RFX3, RFX4,
RFX5, RFX5-AS1, RFX7, RFX8, RFXANK, RGCC, RGL1, RGL2, RGMA, RGMB, RGMB-AS1, RGN, RGPD2, RGPD8, RGR, RGS10, RGS12, RGS14, RGS16, RGS17, RGS19, RGS2, RGS20, RGS22, RGS3,
RGS4, RGS5, RGS6, RGS7, RGS9, RHBDD1, RHBDD2, RHBDD3, RHBDF1, RHBDF2, RHBDL1, RHBDL2, RHBDL3, RHBG, RHCE, RHCG, RHEB, RHEBL1, RHNO1, RHOB, RHOBTB1, RHOBTB2, RHOBTB2-AS1, RHOBTB3, RHOC,
RHOF, RHOG, RHOJ, RHOQ, RHOT1, RHOT2, RIBC1, RIBC2, RIC1, RIC8A, RICTOR, RIDA, RIF1, RIGI, RIIAD1, RILP, RILPL1, RILPL2, RIMKLA, RIMKLB, RIMOC1, RIMS1, RIMS2, RIMS3, RIMS4,
RIN1, RIN2, RIN3, RING1, RINL, RINT1, RIOK1, RIOK2, RIOK3, RIOX1, RIOX2, RIPK1, RIPK2, RIPK4, RIPOR1, RIPOR3-AS1, RIT1, RITA1, RLF, RLIG1, RLIM, RMC1, RMDN1, RMDN2, RMDN3,
RMI1, RMI2, RMND1, RMND5A, RMND5B, RMP24, RMP64, RN7SKP11, RN7SKP110, RN7SKP114, RN7SKP122, RN7SKP123, RN7SKP13, RN7SKP141, RN7SKP175, RN7SKP190, RN7SKP192, RN7SKP193, RN7SKP235, RN7SKP239, RN7SKP241, RN7SKP253, RN7SKP276, RN7SKP288, RN7SKP91,
RN7SKP92, RN7SKP94, RN7SL108P, RN7SL153P, RN7SL156P, RN7SL160P, RN7SL181P, RN7SL2, RN7SL208P, RN7SL241P, RN7SL273P, RN7SL3, RN7SL30P, RN7SL326P, RN7SL346P, RN7SL36P, RN7SL380P, RN7SL385P, RN7SL391P, RN7SL408P, RN7SL411P, RN7SL418P, RN7SL41P, RN7SL444P, RN7SL446P,
RN7SL454P, RN7SL473P, RN7SL499P, RN7SL50P, RN7SL51P, RN7SL521P, RN7SL523P, RN7SL525P, RN7SL531P, RN7SL600P, RN7SL624P, RN7SL635P, RN7SL646P, RN7SL653P, RN7SL655P, RN7SL672P, RN7SL684P, RN7SL688P, RN7SL738P, RN7SL757P, RN7SL760P, RN7SL774P, RN7SL784P, RN7SL817P, RN7SL824P,
RN7SL832P, RNA5S11, RNA5S12, RNA5S17, RNA5SP111, RNA5SP124, RNA5SP137, RNA5SP146, RNA5SP152, RNA5SP155, RNA5SP158, RNA5SP175, RNA5SP180, RNA5SP19, RNA5SP200, RNA5SP21, RNA5SP22, RNA5SP222, RNA5SP23, RNA5SP234, RNA5SP240, RNA5SP241, RNA5SP242, RNA5SP243, RNA5SP257,
RNA5SP277, RNA5SP283, RNA5SP298, RNA5SP304, RNA5SP323, RNA5SP334, RNA5SP362, RNA5SP390, RNA5SP40, RNA5SP402, RNA5SP406, RNA5SP410, RNA5SP411, RNA5SP429, RNA5SP432, RNA5SP44, RNA5SP441, RNA5SP442, RNA5SP448, RNA5SP456, RNA5SP480, RNA5SP486, RNA5SP492, RNA5SP493, RNA5SP499,
RNA5SP507, RNA5SP53, RNA5SP60, RNA5SP72, RNA5SP89, RNASE11, RNASE4, RNASE7, RNASEH1, RNASEH1-DT, RNASEH2A, RNASEH2B, RNASEH2C, RNASEK-C17orf49, RNASET2, RND1, RND2, RND3, RNF10, RNF103, RNF103-CHMP3, RNF11, RNF111, RNF112, RNF113A,
RNF114, RNF115, RNF121, RNF123, RNF125, RNF126, RNF13, RNF130, RNF135, RNF138, RNF138P2, RNF139, RNF139-DT, RNF14, RNF141, RNF144A, RNF144B, RNF145, RNF149, RNF150, RNF152, RNF157, RNF157-AS1, RNF166, RNF168,
RNF17, RNF170, RNF175, RNF180, RNF181, RNF182, RNF185, RNF187, RNF19A, RNF19B, RNF2, RNF20, RNF207, RNF208, RNF212, RNF212B, RNF213, RNF213-AS1, RNF214, RNF215, RNF216, RNF216P1, RNF217, RNF217-AS1, RNF220,
RNF224, RNF225, RNF227, RNF24, RNF25, RNF26, RNF31, RNF32, RNF32-DT, RNF38, RNF39, RNF4, RNF40, RNF41, RNF44, RNF6, RNF7, RNFT1, RNFT1-DT, RNFT2, RNGTT, RNH1, RNMT, RNPC3, RNPC3-DT,
RNPEP, RNPEPL1, RNPS1, RNU1-1, RNU1-151P, RNU1-19P, RNU1-2, RNU1-38P, RNU1-5P, RNU1-6P, RNU1-77P, RNU1-8P, RNU11, RNU11-5P, RNU12, RNU2-17P, RNU2-37P, RNU2-63P, RNU4-1, RNU4-10P, RNU4-11P, RNU4-2, RNU4-40P, RNU4-41P, RNU4-60P,
RNU4-72P, RNU4ATAC, RNU4ATAC16P, RNU5B-4P, RNU5D-1, RNU5E-1, RNU5E-4P, RNU5E-6P, RNU5F-1, RNU5F-4P, RNU6-1, RNU6-1006P, RNU6-1008P, RNU6-1013P, RNU6-1021P, RNU6-1034P, RNU6-1039P, RNU6-1073P, RNU6-107P, RNU6-1106P, RNU6-1114P, RNU6-1116P, RNU6-1127P, RNU6-1131P, RNU6-1145P,
RNU6-1160P, RNU6-1178P, RNU6-1181P, RNU6-1187P, RNU6-1222P, RNU6-1223P, RNU6-1231P, RNU6-1257P, RNU6-1276P, RNU6-1281P, RNU6-1291P, RNU6-1299P, RNU6-1309P, RNU6-1320P, RNU6-1322P, RNU6-1326P, RNU6-1327P, RNU6-145P, RNU6-188P, RNU6-189P, RNU6-195P, RNU6-2, RNU6-22P, RNU6-237P, RNU6-263P,
RNU6-268P, RNU6-269P, RNU6-270P, RNU6-293P, RNU6-295P, RNU6-299P, RNU6-313P, RNU6-316P, RNU6-321P, RNU6-323P, RNU6-335P, RNU6-341P, RNU6-360P, RNU6-363P, RNU6-369P, RNU6-390P, RNU6-394P, RNU6-401P, RNU6-406P, RNU6-409P, RNU6-40P, RNU6-410P, RNU6-411P, RNU6-430P, RNU6-433P,
RNU6-451P, RNU6-466P, RNU6-470P, RNU6-482P, RNU6-494P, RNU6-501P, RNU6-522P, RNU6-531P, RNU6-535P, RNU6-538P, RNU6-545P, RNU6-554P, RNU6-55P, RNU6-563P, RNU6-564P, RNU6-570P, RNU6-599P, RNU6-63P, RNU6-648P, RNU6-657P, RNU6-65P, RNU6-668P, RNU6-66P, RNU6-678P, RNU6-67P,
RNU6-709P, RNU6-728P, RNU6-730P, RNU6-73P, RNU6-746P, RNU6-748P, RNU6-755P, RNU6-775P, RNU6-784P, RNU6-798P, RNU6-8, RNU6-821P, RNU6-823P, RNU6-833P, RNU6-863P, RNU6-869P, RNU6-880P, RNU6-884P, RNU6-899P, RNU6-89P, RNU6-918P, RNU6-919P, RNU6-920P, RNU6-922P, RNU6-927P,
RNU6-92P, RNU6-933P, RNU6-948P, RNU6-951P, RNU6-954P, RNU6-993P, RNU6ATAC, RNU6ATAC21P, RNU6ATAC32P, RNU6ATAC39P, RNU7-1, RNU7-11P, RNU7-136P, RNU7-156P, RNU7-165P, RNU7-195P, RNU7-20P, RNU7-27P, RNU7-4P, RNU7-74P, RNU7-7P, RNU7-88P, RNU7-8P, RNVU1-19, RNVU1-2,
RNVU1-21, RNVU1-22, RNVU1-26, RNVU1-28, RNVU1-2A, RNVU1-3, RNVU1-4, RNVU1-6, RNY1, RNY1P1, RNY1P10, RNY1P11, RNY3, RNY3P1, RNY4, RNY4P10, RO60, ROBO1, ROBO2, ROBO3, ROBO4, ROCK1, ROCK1P1, ROCK2, ROGDI,
ROM1, ROMO1, ROR1, ROR1-AS1, ROR2, RORA, RORA-AS1, RORB, RORC, RP1, RP1L1, RP9, RP9P, RPA1, RPA3, RPAP1, RPAP2, RPAP3, RPE, RPEL1, RPF1, RPF2, RPGR, RPGRIP1L, RPH3A,
RPH3AL, RPIA, RPL10, RPL10A, RPL10P11, RPL10P15, RPL11, RPL12, RPL12P20, RPL12P25, RPL13, RPL13A, RPL13AP20, RPL13AP27, RPL13AP5, RPL13P5, RPL14, RPL14P3, RPL15, RPL17, RPL17-C18orf32, RPL18, RPL18A, RPL19, RPL19P14,
RPL21, RPL21P18, RPL21P25, RPL21P67, RPL21P92, RPL22, RPL22L1, RPL23, RPL23A, RPL23AP21, RPL23AP5, RPL23AP7, RPL23AP79, RPL23AP82, RPL23AP94, RPL24, RPL26, RPL26L1, RPL26L1-AS1, RPL26P22, RPL26P8, RPL27, RPL27A, RPL28, RPL29,
RPL29P34, RPL3, RPL30, RPL30P9, RPL31, RPL31P21, RPL31P24, RPL31P25, RPL31P43, RPL32, RPL32P18, RPL32P29, RPL32P3, RPL32P6, RPL34, RPL34-DT, RPL34P18, RPL35A, RPL35P1, RPL36, RPL36A, RPL36A-HNRNPH2, RPL36AL, RPL36AP14, RPL36AP47,
RPL36P1, RPL36P10, RPL36P7, RPL37, RPL37A, RPL37A-DT, RPL37P10, RPL38, RPL39, RPL39L, RPL4, RPL41, RPL4P6, RPL5, RPL5P11, RPL5P14, RPL5P24, RPL5P28, RPL6, RPL6P7, RPL7, RPL7A, RPL7AP4, RPL7AP47, RPL7AP6,
RPL7AP60, RPL7AP74, RPL7AP80, RPL7AP82, RPL7AP83, RPL7L1, RPL7P30, RPL8, RPL8P5, RPL9, RPL9P14, RPLP0, RPLP0P10, RPLP0P12, RPLP0P2, RPLP0P3, RPLP1, RPLP1P13, RPLP2, RPN1, RPN2, RPP14, RPP21, RPP25L, RPP30,
RPP38, RPP38-DT, RPP40, RPPH1, RPRD1A, RPRD1B, RPRD2, RPRM, RPRML, RPS10, RPS10-NUDT3, RPS11, RPS12, RPS13, RPS13P8, RPS14, RPS14P10, RPS15, RPS15A, RPS15AP20, RPS15AP23, RPS15AP29, RPS15AP30, RPS16, RPS17,
RPS17P6, RPS17P7, RPS18, RPS18P3, RPS19, RPS19BP1, RPS2, RPS20, RPS20P25, RPS20P28, RPS20P29, RPS20P9, RPS21, RPS21-DT, RPS21P6, RPS23, RPS23P3, RPS24, RPS24P12, RPS25, RPS26, RPS27, RPS27A, RPS27AP6, RPS27L,
RPS27P30, RPS28, RPS29, RPS2P10, RPS2P13, RPS2P30, RPS2P37, RPS2P40, RPS2P46, RPS2P55, RPS3, RPS3A, RPS4X, RPS4XP11, RPS4XP12, RPS4XP16, RPS4XP8, RPS5, RPS5P5, RPS6KA1, RPS6KA2, RPS6KA2-IT1, RPS6KA4, RPS6KA5, RPS6KA6,
RPS6KB1, RPS6KB2, RPS6KC1, RPS6P8, RPS7, RPS7P1, RPS8, RPS8P8, RPS9, RPSA, RPSAP31, RPSAP36, RPSAP43, RPSAP52, RPSAP7, RPTN, RPTOR, RPUSD1, RPUSD4, RRAGA, RRAGB, RRAGC, RRAGC-DT, RRAS, RRAS2,
RRBP1, RREB1, RRM1, RRM2, RRM2B, RRM2P2, RRN3, RRN3P1, RRP1, RRP12, RRP15, RRP1B, RRP36, RRP7A, RRP7BP, RRP8, RRP9, RRS1, RRS1-DT, RSAD1, RSBN1, RSBN1L, RSF1, RSL24D1, RSPH1,
RSPH1-DT, RSPH14, RSPH3, RSPO1, RSPO2, RSPO3, RSPRY1, RSRC1, RSRC2, RSRP1, RSU1, RTBDN, RTCB, RTEL1, RTEL1-TNFRSF6B, RTF1, RTF2, RTKN, RTKN2, RTL10, RTL3, RTL5, RTL6, RTL8A, RTL8C,
RTL9, RTN1, RTN2, RTN3, RTN4, RTN4IP1, RTN4R, RTN4RL1, RTN4RL2, RTP3, RTRAF, RTTN, RUBCN, RUBCNL, RUFY1, RUFY2, RUFY3, RUFY4, RUMY1, RUNDC1, RUNDC3A, RUNDC3B, RUNX1T1, RUNX2, RUNX3,
RUSC1, RUSC2, RUSF1, RUSF1-DT, RUVBL1, RUVBL1-AS1, RUVBL2, RWDD1, RWDD2B, RWDD3, RWDD3-DT, RWDD4, RXFP1, RXFP3, RXFP4, RXRA, RXRB, RXYLT1, RXYLT1-AS1, RYK, RYR2, RYR3, S100A1, S100A10, S100A11,
S100A12, S100A13, S100A14, S100A16, S100A2, S100A3, S100A4, S100A5, S100A6, S100PBP, S1PR1, S1PR2, S1PR4, SAA1, SAAL1, SAC3D1, SACK1D, SACK1F, SACK1G, SACK1H, SACM1L, SACS, SAE1, SAFB, SAFB2,
SAG, SALL1, SALL2, SALL3, SALL4, SALRNA2, SAMD10, SAMD11, SAMD12, SAMD13, SAMD14, SAMD3, SAMD4A, SAMD4B, SAMD5, SAMD7, SAMD9, SAMM50, SAMMSON, SANBR, SAP130, SAP18, SAP30, SAP30-DT, SAP30BP,
SAP30BP-AS1, SAP30L, SAP30L-AS1, SAPCD1, SAPCD2, SAR1B, SARAF, SARS2, SART1, SART3, SASH1, SASS6, SAT1, SAT1-DT, SAT2, SATB1, SATB2, SATB2-AS1, SAV1, SAXO1, SAXO2, SAXO4, SAXO5, SAXO6, SAYSD1,
SBDS, SBDSP1, SBF1, SBF2, SBF2-AS1, SBK2, SBNO1, SBNO1-AS1, SBNO2, SBSN, SC5D, SCAANT1, SCAF1, SCAF11, SCAF8, SCAI, SCAMP1, SCAMP1-AS1, SCAMP2, SCAMP3, SCAMP4, SCAMP5, SCAND1, SCAND3, SCAND3-AS1,
SCAP, SCAPER, SCARA3, SCARA5, SCARB1, SCARB2, SCARF1, SCARF2, SCARNA13, SCARNA16, SCARNA17, SCARNA2, SCARNA3, SCAT2, SCAT8, SCD, SCD5, SCDAL, SCEL, SCFD1, SCFD2, SCFD2-AS1, SCG2, SCG3, SCG5,
SCG5-AS1, SCGB1D2, SCGN, SCHIP1, SCIRT, SCLT1, SCLY, SCMH1, SCMH1-DT, SCML2, SCN1B, SCN2A, SCN3A, SCN3B, SCN4B, SCN5A, SCN7A, SCN8A, SCNN1A, SCNN1D, SCNN1G, SCO1, SCO2, SCOC, SCP2,
SCPEP1, SCRIB, SCRN1, SCRN2, SCRT1, SCT, SCTR-AS1, SCUBE1, SCUBE1-AS1, SCUBE2, SCUBE3, SCX, SCYL1, SCYL3, SDAD1, SDAD1P1, SDC1, SDC2, SDC3, SDC4, SDCBP, SDCBP2, SDCBP2-AS1, SDCCAG8, SDE2,
SDF2L1, SDF4, SDHA, SDHAF1, SDHAF2, SDHAF3, SDHAF4, SDHAP1, SDHAP2, SDHAP3, SDHAP4, SDHB, SDHC, SDHD, SDK1, SDK1-AS1, SDK2, SDR39U1, SDR42E1P2, SDSL, SEC11A, SEC11C, SEC13, SEC14L1, SEC14L2,
SEC14L5, SEC14L6, SEC16A, SEC1P, SEC22A, SEC22B, SEC22C, SEC23A, SEC23A-AS1, SEC23B, SEC23IP, SEC24A, SEC24B, SEC24B-AS1, SEC24C, SEC24D, SEC31A, SEC31B, SEC61A1, SEC61A2, SEC61B, SEC61G, SEC61G-DT, SEC62, SEC63,
SECISBP2, SECISBP2L, SECTM1, SEH1L, SEL1L3, SELENOF, SELENOH, SELENOI, SELENOK, SELENOM, SELENON, SELENOO, SELENOOLP, SELENOP, SELENOS, SELENOW, SEM1, SEMA3A, SEMA3B, SEMA3C, SEMA3D, SEMA3F, SEMA4B, SEMA4C, SEMA4D,
SEMA4F, SEMA4G, SEMA5A, SEMA5B, SEMA6A, SEMA6B, SEMA6C, SEMA6D, SEMA7A, SENP1, SENP3, SENP5, SENP6, SENP8, SEPHS1, SEPHS1P6, SEPSECS, SEPTIN1, SEPTIN10, SEPTIN11, SEPTIN2, SEPTIN3, SEPTIN4, SEPTIN4-AS1, SEPTIN5,
SEPTIN6, SEPTIN7, SEPTIN7-DT, SEPTIN7P1, SEPTIN7P13, SEPTIN7P2, SEPTIN7P9, SEPTIN9, SEPTIN9-DT, SERAC1, SERBP1, SERF2, SERHL2, SERINC1, SERINC2, SERINC3, SERINC4, SERINC5, SERP1, SERPINA2, SERPINB1, SERPINB10, SERPINB11, SERPINB2, SERPINB5,
SERPINB6, SERPINB7, SERPINB8, SERPINE1, SERPINE2, SERPINF1, SERPINH1, SERTAD1, SERTAD2, SERTAD3, SERTAD3-AS1, SERTAD4, SESN1, SESN2, SESTD1, SET, SETBP1, SETBP1-DT, SETD1A, SETD1B, SETD2, SETD3, SETD4, SETD5, SETD9,
SETDB1, SETMAR, SETP11, SETX, SEZ6, SEZ6L, SEZ6L2, SF1, SF3A1, SF3A2, SF3A3, SF3B1, SF3B2, SF3B3, SF3B4, SF3B5, SF3B6, SFI1, SFMBT1, SFMBT2, SFN, SFPQ, SFR1, SFRP5, SFSWAP,
SFT2D1, SFT2D2, SFT2D3, SFTA1P, SFTA3, SFTPA2, SFTPB, SFTPD, SFXN1, SFXN2, SFXN3, SFXN4, SFXN5, SGCA, SGCD, SGCE, SGF29, SGIP1, SGK1, SGK2, SGK3, SGMS1, SGMS2, SGO1, SGO2,
SGPL1, SGPP1, SGPP2, SGSH, SGSM1, SGSM2, SGSM3, SGTB, SH2B1, SH2B2, SH2B3, SH2D2A, SH2D4A, SH2D4B, SH2D5, SH2D6, SH2D7, SH3BGR, SH3BGRL, SH3BGRL3, SH3BP1, SH3BP2, SH3BP4, SH3BP5, SH3BP5L,
SH3D19, SH3GL1, SH3GL2, SH3GL3, SH3GLB1, SH3GLB2, SH3KBP1, SH3PXD2A, SH3PXD2A-AS1, SH3PXD2B, SH3RF1, SH3RF2, SH3RF3, SH3TC1, SH3TC2, SH3TC2-DT, SH3YL1, SHANK1, SHANK2, SHARPIN, SHB, SHBG, SHC1, SHC2, SHC4,
SHCBP1, SHF, SHFL, SHH, SHISA2, SHISA3, SHISA4, SHISA5, SHISA8, SHISAL2B, SHKBP1, SHLD2, SHLD3, SHMT1, SHMT2, SHOC1, SHOC2, SHOX2, SHPRH, SHQ1, SHROOM1, SHROOM2, SHROOM3, SHROOM4, SHTN1,
SIAE, SIAH1, SIAH2, SIDT2, SIGIRR, SIGLEC1, SIGLEC15, SIGLEC17P, SIGMAR1, SIK2, SIK3, SIKE1, SIL1, SIM1, SIM2, SIMC1, SIN3A, SIN3B, SINHCAF, SIPA1, SIPA1L1, SIPA1L1-AS1, SIPA1L3, SIRAL1, SIRAL2,
SIRLNT, SIRPA, SIRPG, SIRT1, SIRT2, SIRT4, SIRT5, SIRT6, SIRT7, SIVA1, SIX1, SIX2, SIX4, SIX5, SKA1, SKA2, SKA3, SKAP1, SKAP2, SKI, SKIC2, SKIC3, SKIC8, SKIDA1, SKIL,
SKOR1, SKP1, SKP2, SLA, SLAIN2, SLAMF1, SLAMF9, SLC10A3, SLC10A6, SLC10A7, SLC11A1, SLC11A2, SLC12A1, SLC12A2, SLC12A2-DT, SLC12A4, SLC12A5, SLC12A5-AS1, SLC12A6, SLC12A7, SLC12A8, SLC12A9, SLC12A9-AS1, SLC13A4, SLC14A1,
SLC14A2, SLC15A3, SLC15A4, SLC16A1, SLC16A10, SLC16A11, SLC16A14, SLC16A2, SLC16A3, SLC16A4, SLC16A5, SLC16A6, SLC16A9, SLC17A5, SLC17A7, SLC17A8, SLC18A1, SLC18A3, SLC18B1, SLC19A1, SLC19A2, SLC19A3, SLC1A1, SLC1A2, SLC1A2-AS1,
SLC1A2-AS2, SLC1A3, SLC1A4, SLC1A5, SLC1A7, SLC20A1, SLC20A2, SLC22A15, SLC22A17, SLC22A2, SLC22A20P, SLC22A23, SLC22A31, SLC22A4, SLC22A5, SLC22A7, SLC23A1, SLC24A1, SLC24A3, SLC24A4, SLC24A5, SLC25A1, SLC25A10, SLC25A12, SLC25A13,
SLC25A14, SLC25A15, SLC25A16, SLC25A18, SLC25A19, SLC25A20, SLC25A21, SLC25A22, SLC25A23, SLC25A24, SLC25A25, SLC25A26, SLC25A27, SLC25A28, SLC25A29, SLC25A3, SLC25A32, SLC25A33, SLC25A35, SLC25A36, SLC25A37, SLC25A39, SLC25A4, SLC25A40, SLC25A42,
SLC25A43, SLC25A45, SLC25A46, SLC25A48, SLC25A5, SLC25A5-AS1, SLC25A51, SLC25A53, SLC25A6, SLC26A11, SLC26A4, SLC26A6, SLC27A1, SLC27A2, SLC27A3, SLC27A4, SLC27A5, SLC28A2, SLC28A2-AS1, SLC28A3-AS1, SLC29A1, SLC29A2, SLC29A3, SLC2A1, SLC2A1-DT,
SLC2A10, SLC2A11, SLC2A12, SLC2A13, SLC2A14, SLC2A3, SLC2A4, SLC2A4RG, SLC2A6, SLC2A8, SLC2A9, SLC2A9-AS1, SLC30A1, SLC30A2, SLC30A4, SLC30A5, SLC30A6, SLC30A6-DT, SLC30A7, SLC30A9, SLC31A2, SLC33A1, SLC33A2, SLC34A1, SLC35A1,
SLC35A2, SLC35A3, SLC35A4, SLC35A5, SLC35B1, SLC35B2, SLC35B4, SLC35C1, SLC35D1, SLC35D2, SLC35D3, SLC35D4, SLC35E2B, SLC35E3, SLC35E4, SLC35F2, SLC35F3, SLC35F5, SLC35F6, SLC35G1, SLC35G2, SLC35H1, SLC36A1, SLC36A4, SLC37A1,
SLC37A2, SLC37A3, SLC37A4, SLC38A1, SLC38A10, SLC38A11, SLC38A12, SLC38A2, SLC38A2-AS1, SLC38A3, SLC38A4-AS1, SLC38A6, SLC38A9, SLC39A1, SLC39A10, SLC39A11, SLC39A13, SLC39A13-AS1, SLC39A14, SLC39A3, SLC39A4, SLC39A6, SLC39A7, SLC39A8, SLC39A9,
SLC3A1, SLC3A2, SLC41A2, SLC41A3, SLC41A3-AS1, SLC43A1, SLC43A2, SLC43A3, SLC44A1, SLC44A2, SLC44A3, SLC44A3-AS1, SLC45A1, SLC45A2, SLC45A4, SLC45A4-AS1, SLC46A1, SLC46A2, SLC46A3, SLC47A1, SLC47A2, SLC48A1, SLC49A3, SLC49A4, SLC4A11,
SLC4A1AP, SLC4A2, SLC4A3, SLC4A4, SLC4A5, SLC4A7, SLC4A8, SLC4A8-AS1, SLC4A9, SLC50A1, SLC51B, SLC52A2, SLC52A3, SLC5A1, SLC5A10, SLC5A2, SLC5A3, SLC5A4-AS1, SLC5A6, SLC60A1, SLC60A2, SLC60A2-DT, SLC61A1, SLC66A1, SLC66A2,
SLC66A3, SLC67A1, SLC68A1, SLC6A10P, SLC6A11, SLC6A12, SLC6A12-AS1, SLC6A13, SLC6A17, SLC6A2, SLC6A6, SLC6A8, SLC71A1, SLC71A2, SLC71A3P, SLC75A1, SLC7A11, SLC7A11-AS1, SLC7A15P, SLC7A2, SLC7A4, SLC7A5, SLC7A5P1, SLC7A6, SLC7A7,
SLC7A8, SLC8A1, SLC8A2, SLC8A3, SLC8B1, SLC9A1, SLC9A3-OT1, SLC9A5, SLC9A6, SLC9A7, SLC9A7P1, SLC9A8, SLC9B1, SLC9B2, SLC9D1, SLCO2A1, SLCO2B1, SLCO3A1, SLCO4A1, SLCO4A1-AS1, SLCO4C1, SLCO5A1, SLEAR, SLF1, SLF2,
SLFN11, SLFN12, SLFN12L, SLFN5, SLFNL1, SLFNL1-AS1, SLIRP, SLIT2, SLIT2-IT1, SLIT3, SLK, SLMAP, SLPI, SLTM, SLU7, SLX4IP, SLX9, SMAD1, SMAD2, SMAD3, SMAD3-AS1, SMAD4, SMAD5, SMAD6, SMAD7
